PMC9288051-13046 2022 2428 MOESM12 ESM.xlsx-Kasumi-1-genes Bound By LYL1 At Its Promoter Regions In AML Cell Line Kasumi-1 LYL1
Homo sapiens, Enrichr library Rummagene transcription factors

Study: PMC9288051
Set type: gene sets mined from supplementary tables of open-access papers
Resource: https://rummagene.com/

Genes (1878):
GPX4, LGALS8, CST7, MSI2, RASA4B, LIMK1, SLC22A13, ARHGAP45, HSD17B11, SEMA6B, STAB1, CHRM3, HMBS, SEMA4A, SUSD1, LILRA6, CALM1, ARHGAP1, GZMA, LDB1, H4C6, CDC42EP3, MARCHF6, PACS1, DAO,
REPS1, GAS7, ABCA2, PDXK, SMARCA2, LMO2, USP3, AIG1, SLC38A11, IRGM, NUCB2, PXK, RFX1, SSH1, TTC28, WT1, RSL24D1, SH3BP1, PCYT1B, IRF5, HSP90B2P, DOCK11, EPS15, SETDB2, ZNF334,
SPAG8, DENND4B, NCF2, GNG14, SIGLEC24P, ZNF512, HK3, ABCG1, PROCR, PDE4DIP, MIA, MYO1B, CNBP, CARHSP1, RNF145, FNDC11, NIBAN3, LYVE1, COG1, H3C13, LFNG, TCHP, TFAP2E, LILRB2, FSTL3,
OSM, TRIM7, TP53BP2, TRIP11, COPS4, OPTN, CRELD2, NSMCE1, APOBEC3B, PAFAH2, CORO2A, PDXDC1, PCK2, PPP1R27, ITGA2B, GHRL, FKBP1A, SYNRG, NOS3, PIKFYVE, PYHIN1, RHOH, BHLHE40, MTX2, CYTH4,
CD244, FOXK2, XPC, TACC1, ARHGEF18, EMC9, MTCH2, CECR2, ABLIM3, LDLRAD4, JAK3, ANXA8, DENR, ANAPC5, GPR68, PDXDC2P, LGALS1, APPL2, MBNL1, NBR1, KAT8, PML, LMBR1, RUNX1, PRODH2,
PLEKHA7, ANK2, TMEM129, CC2D2B, UBOX5, MTMR4, TAL1, CCDC22, SULT1B1, MAP3K8, CMIP, AFAP1L1, SV2B, CEP63, H6PD, KRTAP4-6, USP7, SLC1A4, ARHGEF2, ELF1, KCNQ1, BAHCC1, MT2A, ZMYM2, CDKN2AIP,
FCGR1A, GBA1, RPS29, RPS9, CYFIP2, XPNPEP2, ALG1L2, VPS53, GPN3, GPR137, SF3A3, FAH, PPP1R15A, ACSL3, SH3BP2, PPFIBP2, USP49, BICDL1, MRPL53, SYT15, PPP1R16B, MED15, CDCA7, DNAJC1, S100B,
PIK3CA, HSF2BP, PITPNC1, GRAMD1A, PLAGL1, RNF149, UBASH3B, ZEB1, COLQ, IL9R, SGMS1, CD300C, SEC14L1, NBN, CERS2, HMGCL, SVOPL, ORAI1, LUC7L2, M1AP, DDX3X, BTBD2, CPNE2, CPT1A, KRTAP4-12,
TIPE1, NFAT5, PTPN7, FBXL17, SMAD3, PRXL2A, PRKAA1, TOP1MT, GBE1, JUP, ZNF773, SEMA4D, METTL8, DIPK1B, SLC38A12, NDUFA2, SYNCRIP, NSMAF, ARRDC1, SNRPB, NT5E, CDC42BPB, DHRS9, PIGV, CD200R1,
SIPA1, MYO19, GGA3, TECPR1, FBP1, AKAP13, PXYLP1, BCAN, MLXIP, RGS18, SIPA1L3, LUZP1, TSPAN18, PDZD7, RSPO2, LRRC41, STAT3, ATG13, FBXW9, TM6SF1, SLFN11, TMEM212, ETV1, ALOX5AP, MARK2,
NDUFS8, ZBTB17, ADORA2A, CACNA1C, PRKACB, KL, ZNF710, CAST, SLC25A24, DEAF1, AVPR2, PPHLN1, PPAN-P2RY11, CYBB, HBEGF, FOXP1, UBXN10, CRBN, GMNC, ITGA4, ZNF107, DHCR7, TIPARP, RAB11FIP4, METTL9,
SRSF10, PPM1A, GPT2, SNU13, MAP4K4, IL17RE, LAIR2, UBR4, ERLIN1, CAMP, FTSJ3, AKNA, D2HGDH, SUCNR1, AMZ1, NIF3L1, TNFSF4, LTB4R, IGF1R, VPS13D, RFX2, SLC25A28, STAP1, RBM20, HSD17B12,
GOLPH3, SPI1, COLGALT1, ZNF729, ATP9B, AGAP2, SLC25A16, MAD1L1, MOV10L1, VAMP1, DAB2, DCAF12, ABCA7, NIBAN1, BCR, EXOSC4, FCGR1BP, ACSBG1, IFNGR2, SWAP70, RILPL2, SIK3, SCFD2, DGKD, ATOSA,
EEPD1, TMEM94, CDC42SE2, STRA6, ADAM17, B3GNT2, PRICKLE1, SCAMP2, MAP3K6, PLCB3, DNAH14, E2F1, RD3, SMARCD2, RMDN1, CAPG, MSRB3, EIF4ENIF1, RAE1, CCDC25, CD48, LIG3, NFATC2, ICAM4, GRIFIN,
GAPDH, SLC48A1, SPATA25, RTTN, C8orf44-SGK3, FHL3, EXTL1, TRIQK, IL3RA, SPRED2, PLCXD1, FOXO3, MARCKSL1, EFHD2, RANBP2, IARS1, STK10, ST18, NRG4, ZNF384, TRAF3IP3, STOM, FKBP8, TGS1, PYROXD1,
CCPG1, TRIB1, LMAN2, NEK6, AMPD2, PTPN22, MSL2, CENPF, ELN, CTSE, LST1, GGA1, TMCC1, ASCC2, FBXW2, GLIPR1, ENC1, HDC, KDR, ADD3, CAP1, GGTLC3, H4C5, SLFN13, KAZALD1,
XIRP2, AMN1, LSM4, GRB2, MCC, NLRC5, VASH1, GNB5, RHOQ, BRI3BP, DIAPH1, TYROBP, CASP7, PLCL2, KMT5A, THAP1, PLAU, TRIM8, HECTD1, IGFBP7, TNFRSF10C, DLGAP4, TGFBR2, MOB3A, ARMC7,
TRMT6, PLPP3, ITGAM, ZBTB16, PPCDC, CD53, GNAI1, SPRY2, VAT1, SH2D2A, OLIG1, CRPPA, LAPTM5, SDE2, GPN1, SLC45A4, PPM1B, TTC7B, PARVG, RPL36A, MAGIX, RNF19A, PCSK6, IFITM2, SLC39A3,
SGTA, SIRPB1, ADGB, ELAPOR1, LYL1, GRAMD2B, FBXO38, CCNT1, N4BP1, LTA4H, CHIC2, LPXN, TDRD9, TCEANC2, ACY3, PEX2, CTAGE8, SMARCC1, RAB24, POGZ, HAX1, ZNF419, ARL5C, PDE4A, GCNT2,
TG, ANPEP, ADAP1, MYO1F, PCCB, CLMN, TNFRSF10B, ACCS, HCST, ARHGEF12, SYNE3, CTHRC1, TMEM38A, AP1B1, MALRD1, CFAP161, FPGS, NFE2L2, JAK1, ATP5MJ, HYLS1, ZNF786, NFX1, SAMD3, SLC16A7,
RASGRP4, NUDT9, WASF3, PTPRG, CPA3, XRCC1, PAPOLA, LAMTOR1, RPS3A, SULT1C2, MLC1, DCT, SYT15B, PRKD2, TXNRD2, MED14, PRSS57, ALG10B, CFLAR, ANKFN1, GNA15, YY1, KCNMA1, GGTLC1, FNTB,
COG4, KIAA0408, ANKRD44, TOPORS, DOK2, VTA1, FAM32A, BORCS5, TRAK1, AMT, RNF215, PLEK, TEC, PRDM11, CCND3, H4C1, HLCS, UQCRHL, ZNF143, ITLN1, SIRT1, MIB2, ANXA11, FHAD1, CLN3,
VPS26C, UQCC2, IL13RA1, ADRM1, PJA2, LILRA2, RBPJ, ANTXRL, YBX3, GGTLC2, MELTF, CTNNB1, AFMID, TSEN54, TFEB, PICALM, HDGF, TAF10, GMFG, SKIC8, RAC2, RASA3, TADA1, NT5C2, ITGB2,
LLGL2, SMIM30, ATOSB, USP4, GNG2, FCHSD2, ZCCHC3, FTH1, SLC16A3, BNIP3L, RERE, ZNF276, GHDC, KLF6, PTAFR, PPP6R1, DENND10P1, MICAL1, CEP57L1, SYTL1, FYB1, PDE6A, GAS2L1, NCF4, H4C8,
P4HTM, TPRKB, GALNT9, CKB, DACH1, ZMYND8, RNF139, CRY1, ARHGAP22, SPEF2, TENT5C, SPNS2, PDLIM7, POLR3B, SIAH1, F2RL3, HVCN1, MGAT4B, PI16, TNRC18, QTGAL, P2RY10, ST3GAL1, SLFN14, LAIR1,
CNOT10, REXO5, SCNN1A, RCSD1, EHD2, SDC3, ARHGEF1, CSF1R, METTL22, TMC6, PIK3R1, SLC27A5, RHBDF2, PIH1D1, AREL1, ROCK1, CCP110, APPL1, SDC4, KCNMB3, LARP4, SGSM3, LRP3, CTAGE1, ZP3,
SUN2, RNF14, UBE2H, MED11, AKNAD1, CYGB, DOCK8, CBFB, PAX8, CD164, DUSP1, RNF144A, HEXB, CHST11, PLAUR, UBE2D3, P2RX1, NMB, GM2A, GP9, S100A4, KCNN4, VAMP8, PGM1, DCP1B,
ZDHHC4, PFKP, GAPVD1, BCDIN3D, PFKFB3, TMEM131L, ZNRF2, RNASE3, CD55, SCAMP5, SLA, RBL2, NHERF1, CHCHD2P9, ACSL6, RYK, H4C13, SNX3, TPM4, IL10RB, ZZZ3, ARRB1, CTAGE4, ZNF787, MAML3,
NCOA7, CD33, LEPROT, MYCBP2, RNF44, SMIM14, INTS13, MX1, CLDN14, LAMB3, MS4A3, DHRS7, ADGRV1, DBNDD1, TPT1, TK2, FGGY, MAN2B1, MFAP2, HECW2, CCDC57, ERBIN, COXFA4, ZNF91, CHAT,
TREM1, PSD4, DNAJB14, MCFD2, COL15A1, LPAR5, CASP8, SLFN12L, AFAP1, NLK, RBMS2, ARHGAP12, RPL37, ATP13A2, ALOX5, RFTN1, TTYH3, AHI1, UBE2J1, ALDH1A2, CALR, SIGLEC14, POLR2H, C3AR1, IFT57,
OGFOD3, CPXM1, RHOG, PPM1F, ACTB, LITAF, PROX2, SASH3, MAP1S, PDCD4, ARL11, CYTH3, GUCY2D, ANKFY1, IDS, ESRP2, COG8, PLA2G15, SIDT1, SLC30A7, MDC1, H4C9, PIK3C2B, PACSIN2, ARMH1,
PPAN, SHE, LCOR, ZNF451, ANXA3, MYO1G, VGLL4, PLXND1, NLRP3, ZBTB37, ECT2, IL1RAP, STAU2, YTHDC1, RASSF1, PRMT7, RFX8, NTMT1, ATP6V0E2, SYNJ2, SORL1, WBP2, EFHC2, STARD10, PCIF1,
TRIM41, SH2B3, MTSS1, MATR3, TRIM63, LAX1, RFFL, SLFN12, ANXA8L1, SYNPO2L, ARV1, TMSB4X, TBL1XR1, FAM78A, TMBIM1, TSSC4, TMEM178A, IFITM3, ATG7, IARS2, GLS, LARP4B, GPI, SIRPG, CHPT1,
ATAD1, USP34, SEPTIN8, TMIE, TBC1D31, DUSP5, CPT2, ZNF208, EDDM13, TRABD, LRCH1, GALNT6, LONRF1, SYN3, SSBP3, ACOXL, SDAD1, CD200R1L, ANG, ARHGEF6, CARD19, CLIC4, SLC17A7, MNDA, MAP1LC3B,
WDFY2, TIGAR, PIK3CG, DYSF, RALGAPA2, DPYSL2, COP1, RNF166, AKAP7, SPAG4, CLCNKA, PSD3, SLC18A2, CYBRD1, ACOX2, RASA4, PFKM, RIN3, SLC38A1, LIG1, MEF2D, TBL3, FDPS, ETFRF1, ISG20,
ADCK2, ERLIN2, RASGRP2, LIMD2, MTUS2, B3GNT5, CRACD, AUNIP, WDR1, C1QTNF4, H4C11, ADGRE2, VCL, MRPL38, MLH3, ARHGAP24, SPACA9, BMS1, TTK, HK1, PTPRE, COPS7A, ST3GAL4, RGS14, CUX2,
RPUSD3, HK2, P2RX7, RASSF2, SIGLEC1, GAD1, UBFD1, SLC66A2, SMG6, TFAM, NUDT15, ISCA1, CENPC, NSUN5, ZC3H12A, RASSF4, MEMO1, GOLGA5, MAP3K1, SIGLEC6, ELK3, CHCHD1, LMNA, CYTH1, CLTC,
CUX1, ADAT2, RBM33, DGKZ, SELENOH, PIGQ, FERMT3, SBK3, SLC26A11, ELMO1, NDE1, F2RL2, SLC2A14, ALAS1, NCOA4, ADAMTS3, H3C14, SLC35E2B, SLC8B1, YES1, DMWD, OR4D1, ANKRD11, MAPK14, LILRA3,
KRR1, TMBIM4, P4HB, CXCR3, SFSWAP, CCL4L1, SDCCAG8, FAM234A, INAVA, SLC22A16, NADK, GPR84, SH3BGRL3, PRXL2B, PTP4A2, UTP11, FSCN1, SYNGR1, CCDC159, PTK2B, FLNA, LATS1, ADGRE5, ANP32CP, ACAA1,
H4C16, FCGR2A, CDK9, PTK2, USP15, CD34, RNF130, SEC22B, SLC27A6, RPS19BP1, FKBP4, SPDYE4, SIGLEC5, UPK3BL1, TBPL1, SPECC1, GRAMD4, TMEM64, FBRSL1, CHCHD6, MRPS15, CCDC149, ADAM28, FAM107B, ERG,
NMRAL1, RNF125, SACS, JADE2, SIGLECL1, PNKD, VWA3B, ESYT1, RPN1, PPTC7, ITGB5, SRBD1, P2RX4, STX1A, CHURC1-FNTB, GLG1, MYB, ANKRD28, PTCH1, CTSG, BTRC, XAF1, SGK3, PLEC, KLHL21,
TPD52L2, PDE8A, ENTPD6, POLE, RPS6KA2, PPP2R5C, NR4A2, LILRA4, TOE1, GPX1, ID1, MTFR1, PHF19, NDUFS5, RALGDS, ATXN7, EHD1, HOPX, IGLL5, JARID2, HMGA1, CLDN19, COX7A2L, RCOR1, FIGNL2,
CAT, SLC2A3, BCL2L13, MGAT1, S100Z, BCOR, EVPL, WDR70, GGT3P, CLASP1, VAV1, PRDM7, RPL36AL, OR1E3, CHM, CUEDC1, SSBP4, TAGLN2, OR52W1, FGR, FBXO22, PPIB, CYB561, TREML2, USP33,
MIA2, ST8SIA4, TAPBPL, HNRNPM, SPIN4, TXLNB, CTDSP1, ST6GAL1, CA6, MLEC, ST6GALNAC3, HPCAL1, FAM53B, GAPT, INPP5D, PPP1R9B, CNIH3, RAB8A, MS4A7, MYL12B, RILPL1, IDH2, LIMS1, SLA2, STK40,
AFF1, TM7SF3, ZNF880, RICTOR, ZFP64, TPM1, ITIH5, FGFR1, SLC66A1, LRRC23, MRPS23, MIGA2, C1S, LRMDA, NHSL1, SNX27, SPN, DENND3, TNRC6B, SYNJ1, NFASC, GAR1, KSR1, ALG1, ABCB1,
MAP3K3, H2AZ2, MARK3, ZNF575, SLC25A10, PRG2, RAPGEF6, SEPTIN9, RCBTB2, EMILIN1, ZDHHC24, SPAG5, DRAXIN, MIS18BP1, CYB5R1, FKBP1C, ODF2, MGAT5, CHCHD2, UBA5, SSH3, ARID2, NCOR2, ORAI2, DGKB,
CTTNBP2, MFSD2A, XBP1, SLC43A3, TMED10, PRDM9, MDP1, REXO4, FNDC3B, DYRK1A, MRPS27, NAAA, EIF3CL, MAPRE2, TMEM239, KLHL28, SMG5, CFAP97D1, PHF20, MT1X, ZAR1L, CLEC5A, KCNQ5, CDK5RAP3, GNAI2,
CTSD, ADAMTSL4, ERO1A, MALT1, ATG16L2, BEST1, NINJ2, STRN4, TTC7A, PADI3, ITLN2, KRTAP4-7, BID, SLC9A5, ALDH16A1, KIAA0586, SDHAF2, NSUN2, CNKSR3, DEF6, BCKDHA, RRP15, KLRC4-KLRK1, PRKRIP1, TMEM72,
ADAM8, CREB3L2, RAB33B, RAB37, ANXA2R, NDEL1, PRKCD, ATP5MC2, CDYL2, TRIM14, NT5M, GSN, ANKRD13D, NUDT7, INTS4, S100A9, PTGDR, NAE1, LAMA2, PECAM1, CTAGE15, LRBA, ANXA7, ID3, CCL4L2,
PGD, MTF2, NUDT1, CCDC88C, NAT8B, CTAGE6, MTMR9, OGT, SPINK4, ANP32A, NFKBIE, COQ2, VSIR, TMEM87B, SLC1A5, TNFRSF10D, LAMB1, CDV3, ZNF24, SPNS3, SLC39A4, NIBAN2, PIR, TNFRSF10A, NBEAL2,
STK4, RASSF5, S100A11, CLCN3, FKBP2, IL31RA, NRP1, SENP1, TPP2, SCML2, MTO1, TRPM2, ZMIZ1, RNASE2, LRRC47, PIP4P1, PSMC1, PCBD2, NFKBIZ, GRK2, MICOS10, SAMSN1, KMT2E, MARCHF2, POLR3E,
NABP1, IL16, MRPL34, TMEM154, CLEC4E, DUSP6, RPL22L1, CD6, NTNG2, STAT1, CHD9, CTPS1, CDRT4, SLC17A9, BBIP1, BSDC1, H4C12, CTAGE9, LILRB1, GABRR1, USP6NL, RPTOR, SIAE, GFOD1, SLC35E1,
OR1E1, MGLL, ERLN, IL21R, CRIPT, SLC39A8, GATA2, ARHGAP4, SBF2, ARID5A, KAT6A, CXCR5, UBA7, IDNK, MRTFB, FOXN2, SFR1, EIF2AK4, BAALC, RAB11A, BANP, NCAPD2, POLA2, M6PR, MMP11,
CAPN2, ASB2, ATP2B4, ADCY7, ENPP3, TOM1, RBM28, ZNF99, PDE4B, CORO1A, MPHOSPH9, ASIC1, MRPS18C, HHEX, GIT2, ARHGAP21, CELF2, AGPAT3, APOBEC3F, EPB41, RAPGEF1, NAT8, MZB1, MBP, CNIH4,
CCDC86, GALNT7, ST6GALNAC6, APC2, MAST4, UMODL1, KCNK5, SPTBN1, GGT2P, ABI3, FMNL1, CHST12, IL4R, TMEM123, ULK4, DRC7, KIFAP3, IL17RA, CORO1C, SH3KBP1, SMAD7, AP2A2, PRR5L, GPR65, MTG2,
RAB43, AVIL, TF, MYLIP, MFNG, SPPL2A, TBKBP1, RPS17, TOGARAM2, RPS27L, TWF2, SAMD4A, IGLL1, IFT22, PHF20L1, ASH2L, CD46, CCDC136, QPRT, SCN1B, GYPC, ST8SIA1, RIPOR1, MEF2C, CNR2,
LGMN, FCGRT, SMIM13, MISP3, INSC, INTS8, LHX6, GCNT1, PBXIP1, ADGRE1, DUS2, ATP2A3, NSUN5P2, LY6E, CLIP3, MOB1A, RAP1GAP2, CXXC1, APOBEC3G, PTPN6, ITPKA, PLCG2, MICAL2, AHNAK, GRK6,
TRIM38, TECR, CLCN7, RCC2, BCL3, GFI1, H4C15, ARID5B, TBC1D2, CPNE4, DNAJC9, MYH9, VPS36, PDE4D, RASGEF1C, KCTD5, STING1, H3C15, FHIP1A, A2M, LGALS12, HDAC6, CHSY1, PPP1R18, CD96,
CHCHD5, TERF2, MIDEAS, EBPL, CEBPG, ABCB8, B3GALNT2, SLCO4C1, PPP1R35, IL1B, AK1, MPO, CTSC, WDR37, SH3TC1, ARHGAP30, ITM2A, USP36, NFE2, CNPY3, TOR1AIP1, MIER1, GATAD2A, SCYL1, PTGDR2,
IER2, FLI1, H4C2, STXBP5, UNCX, CTNNBIP1, UBALD2, ABCC5, EPM2AIP1, MAD2L1, TBC1D10A, PSEN1, SLC35E2A, VASP, MVB12A, TRRAP, GPD2, CIITA, SVIP, ABCC1, SLC25A37, DDX27, CD300A, ASNS, ABCB9,
AMPD3, NFE2L1, FAM117A, CAMK2G, VIM, ACACA, RPL19, H4C4, SLC39A13, SKI, UBLCP1, SMIM35, UNC13D, RAD52, CYP2E1, KLF1, TRAF1, DUSP3, P4HA2, ACAD10, RIN2, EFHB, SRGN, OARD1, DPP9,
APOBEC3H, RGS2, UBC, ORAI3, APBB2, TPM3, LNPEP, RUFY1, PIEZO1, ARHGAP25, RAB7A, ENTREP2, DENND5A, RNPEPL1, GADD45A, ADGRG5, CGAS, CACNA2D4, APOBEC3D, EGFL7, SLC14A1, PPP1CA, OSBPL5, CCM2, FBXO41,
RBM17, AFTPH, ZFPM1, RASAL3, TSPAN14, ARSG, HEMGN, SMAD1, ARHGEF7, ACRBP, SLC16A5, TMEM44, KARS1, IKBKE, ANTXR2, POLR2E, SPINT1, REEP4, CCDC33, IL1RN, BLK, POLR1A, THUMPD3, PPP3R1, EFNA5,
TRAF4, THEMIS2, BIN1, CABIN1, TLR1, ACKR2, IL18RAP, MILR1, SERPINA1, UBAC1, CCNL1, CLINT1, EXOC6, ST7, LYG2, SLC38A10, THRAP3, GSG1, TNFRSF1A, RAB44, HES1, PSMD3, RPS6KA1, SLC35H1, RACGAP1,
BOD1L1, AIM2, PTTG1IP, DROSHA, HSP90B1, CDH5, ARMC5, TBCD, RELT, ACOT11, CHKA, NUB1, PITPNM2, ATP6V0A1, MAPKAP1, PLEK2, NCKIPSD, POGK, LACTB2, PRKAG1, XYLT1, NOL4L, DOK3, COL4A2, EVL,
TAPT1, FGL1, EIF3C, TCHHL1, PILRB, ST3GAL2, SAG, AGTPBP1, CDK15, YIF1B, HSH2D, GNPDA1, RGS10, PLEKHM1, H4C14, BSPRY, RXRA, LOXHD1, SLC51A, TMEM53, USB1, RTN4, GSE1, HNRNPA3, DHX9,
CSNK1G2, RSU1, TTC38, ADAM11, VAC14, GNAI3, CDKL1, ZNF821, ABT1, BTBD19, ITGB1BP1, FKBP9, PIK3CB, MFSD2B, GGT1, ALG10, NUDT5, PER1, DAGLB, ZNF598, DHTKD1, BIN2, STYK1, PEX16, STRADA,
PRPF38B, CD3E, PSEN2, ABCC8, FUT2, GPR141, SLC17A3, KLHL22, THUMPD1, RAB27A, GPR146, CEP85, CLCNKB, MED25, EMB, LHFPL2, NAA16, TMEM41B, HERC1, RARA, YARS1, EIF4E, TGFBI, TMEM63A, CDH23,
PNRC2, REST, ZNF827, ARID3B, HIVEP3, MADD, HSP90AA1, CNNM2, FUT2BP, PHC2, LILRA1, GATD3, DUSP22, RHOC, IPCEF1, MYL12A, RRAS, MACROH2A1, MGRN1, CSK, ODAD1, CDC14A, AGTRAP, CAMLG, GPBP1L1,
PIBF1, KLRK1, CEBPE, CSF3R, CAMK1D, SPG7, HIF1AN, FBXO24, KCNAB2, ITPR2, LCP1, XXYLT1, USP50, NDRG1, RASGEF1A, APBB1IP, KRTAP4-11, ZBTB45, RGCC, IQGAP2, NSFL1C, ATP2C1, EPS15L1, DAAM1, DOK4,
GSAP, AOAH, S1PR4, GLRX, LILRB5, CREM, HSP90AA4P, HEMK1, SLC33A2, RAB29, GALNT3, PTPA, MROH1, TBC1D10C, CCAR2, TEAD3, FURIN, CBFA2T3, SAT1, PRKAB1, UQCRH, TEX264, MRTFA, ADARB2, H4C3,
SLCO3A1, ZDHHC3, PSTPIP1, TFIP11, RSPH14, CMTM6, ARVCF, GAB1, BCLAF1, SELENBP1, F10, MDM4, G3BP2, C2CD2, FBXO11, NUP210L, PGLYRP4, IGF1, SAP30BP, MYO18A, EMID1, FHIP2A, COPS5, SH3RF1, USP21,
NCOA3, LAT2, MAP2K3, SPPL2B, DEDD, PLAC8, GSTM2, IFNLR1, PLCB2, SCUBE1, MORN1, NUDT6, RNF168, RRM2B, IL6R, GNA12, FKBP7, UBAC2, LDLR, TOX2, PARVB, STAG2, DENND10, CALM2, LBR,
ETV6, ZDHHC18, TNFAIP8, KLHL23, MX2, PLCXD2, SLC67A2, MFAP4, FAM227B, PLSCR1, CD276, CD82, RNF4, SDHAF3, TRAF6, INTS6L, KLHL6, ANKLE2, CEP85L, PRAM1, SCPEP1, PRKCH, MAP1LC3B2, PGM2, SIKE1,
SIN3B, DCLRE1C, RREB1, GRAMD2A, STMP1, SHANK3, SEC31B, MS4A15, OCIAD1, NADK2, NAA38, RNF213, DIP2A, RLIM, TPT1P8, ACSL1, ROGDI, EMC8, PRR5, ZC3H4, H1-3, BPI, PLD3, ARF1, ZNF521,
PLAAT5, CCL4, ARAP1
